resistance to killing by host cells: normal
Candida albicans SC5314, Candida Genome Database phenotype annotations

The ability of a pathogen to survive an attack by host cells such as neutrophils.

Genes whose perturbation gives this phenotype (6):
- FGR22 (Fgr22p): null, homozygous diploid, classical genetics, MOI of 0.1 PMID:16040234
- GOA1 (Goa1p): null, homozygous diploid, classical genetics PMID:23490206
- PLC2 (Plc2p): null, homozygous diploid, classical genetics, MOI of 0.1 PMID:16040234
- PMR1 (Ca(2+)/Mn(2+)-transporting P-type ATPase): null, homozygous diploid, classical genetics, in vitro human neutrophils engulfing fungal cells PMID:34160238
- SOD5 (Sod5p): null, homozygous diploid, classical genetics PMID:14617819
- VAN1 (Van1p): null, homozygous diploid, classical genetics, in vitro human neutrophils engulfing fungal cells PMID:34160238
